Therapeutic Target Database, successful target

Drugs by highest clinical status
Approved: Isocarboxazid (inhibitor); Moclobemide (inhibitor); Clorgyline (inhibitor); Tranylcypromine (inhibitor)
Phase 3: Psoralen (inhibitor); TRYPTAMINE (inhibitor)
Phase 2: CX157 (inhibitor); CHF-3381 (inhibitor); Ladostigil (inhibitor)
Phase 1/2: PIPERINE (inhibitor)
Phase 1: Desoxypeganine (modulator)
Patented: Secondary and tertiary (hetero)arylamide derivative 2 (inhibitor); PMID25399762-Compound-Table 5-8 (inhibitor); PMID25399762-Compound-Figure2-Artoxanthochromane (inhibitor); PMID25399762-Compound-Table 5-O-methyl-M30 (inhibitor); GypensapogeninA (inhibitor); PMID25399762-Compound-Figure1-Sarcaboside A (inhibitor); PMID25399762-Compound-Figure1-Sarcaboside B (inhibitor); PhyllanthoidA (inhibitor); PMID25399762-Compound-Figure3-Aspeverin (inhibitor); PMID29324067-Compound-25 (inhibitor); PMID25399762-Compound-Figure3-Lycojaponicumin B (inhibitor); KadcoccitoneA (inhibitor); PMID25399762-Compound-Figure3-Lycojaponicumin C (inhibitor); PMID25399762-Compound-Figure2-Spirooliganone B (inhibitor); MyriberineA (inhibitor); PMID25399762-Compound-Figure1-Chukrasone A (inhibitor); PMID25399762-Compound-Figure3-Fluevirosine A (inhibitor); IncarviatoneA (inhibitor); PMID25399762-Compound-Figure3-Lycojaponicumin A (inhibitor); PMID25399762-Compound-Figure1-Eryngiolide A (inhibitor); HouttuynoidA (inhibitor); GypensapogeninB (inhibitor); PMID25399762-Compound-Figure1-Aphanamixoid A (inhibitor); PMID25399762-Compound-Figure1-Neonectrolide A (inhibitor); AphanamgrandiolA (inhibitor); PMID25399762-Compound-Figure1-Chukrasone B (inhibitor); Schiff base compound 1; Tacrine-coumarin hybrid derivative 1; Cyclic peptide derivative 1 (inhibitor); Heteroaryl-cyclopropylamine derivative 1 (inhibitor); N-(2-phenylcyclopropyl) amino acid derivative 3 (inhibitor); PMID29757691-Compound-4 (inhibitor); Harmine (inhibitor); Tetra-hydro-isoquinoline derivative 3 (inhibitor); Tetra-hydro-isoquinoline derivative 1 (inhibitor); Tarnylcypromine derivative 2 (inhibitor); Tetra-hydro-isoquinoline derivative 2 (inhibitor); Tarnylcypromine derivative 3 (inhibitor); Tetra-hydro-isoquinoline derivative 4 (inhibitor)
Discontinued in Phase 3: Befloxatone (inhibitor)
Discontinued in Phase 2: RS-8359 (inhibitor); CS-722 (inhibitor); Brofaromine (modulator); Esuprone (inhibitor)
Discontinued in Phase 1: BW-1370U87 (inhibitor); AS602868 (inhibitor)
Terminated: Bifemelane (modulator); E-2011 (modulator)
Investigative: 4-methyl-2H-benzofuro[3,2-g]chromen-2-one (inhibitor); 1-(4-butoxyphenyl)propan-2-amine (inhibitor); 1-(2-Naphthyl)-2-aminopropane (inhibitor); FA-70 (inhibitor); N-Benzyl-(6-butoxy-2-naphthyl)-2-aminopropane (inhibitor); N'-(2-phenylallyl)hydrazine hydrochloride (inhibitor); (S)-2-amino-1-(4-ethylthiophenyl)-propane (inhibitor); 6-Fluoro-N-(2-morpholinoethyl)nicotinamide (inhibitor); 6-Chloro-N-(3-morpholinopropyl)nicotinamide (inhibitor); (R,S)-N-(R-phenylethyl)-1H-pyrrole-2-carboxamide (inhibitor); 6-Chloro-N-(2-morpholinoethyl)nicotinamide (inhibitor); Ethyl 4-(2-oxo-2H-chromene-3-carboxamido)benzoate (inhibitor); N-Phenyl-1-methyl-1H-indole-2-carboxamide (inhibitor); 5-Methoxymethyl-3-pyrrol-1-yl-oxazolidin-2-one (inhibitor); 4-Chloro-N-(3-morpholinopropyl)nicotinamide (inhibitor); 5-Azidomethyl-3-pyrrol-1-yl-oxazolidin-2-one (inhibitor); N-methyl-N-(prop-2-ynyl)-1H-pyrrole-2-carboxamide (inhibitor); Trans-(+/-)-2-Fluoro-1,2-diphenylcyclopropylamine (inhibitor); N-(1H-Indol-2-ylmethyl)-N-(4-phenylbutyl)amine (inhibitor); N-((1H-indol-2-yl)methyl)(phenyl)methanamine (inhibitor); N-benzyl-1H-pyrrole-2-carboxamide (inhibitor); DECYL(DIMETHYL)PHOSPHINE OXIDE (inhibitor); 1-(3-(4-chlorobenzyl)quinoxalin-2-yl)hydrazine (inhibitor); 1-(1-Naphthyl)-2-aminopropane (inhibitor); 2-(3,4-dimethoxyphenyl)-4,5-dihydro-1H-imidazole (inhibitor); N-benzyl,N-methyl-1H-pyrrole-2-carboxamide (inhibitor); N-(2-benzyl),N-(1-methylpyrrol-2-ylmethyl)amine (inhibitor); 6-Hydroxy-N-(2-morpholinoethyl)nicotinamide (inhibitor); 6,11-dihydro-5H-benzo[a]carbazole (inhibitor); 2-(3-benzylquinoxalin-2-ylamino)ethanol (inhibitor); Cis-(+/-)-2-Fluoro-1,2-diphenylcyclopropylamine (inhibitor); N-propargyl-1H-pyrrole-2-carboxamide (inhibitor); 1-(4-propoxyphenyl)propan-2-amine (inhibitor); 5,6-Dichloro-N-(2-morpholinoethyl)nicotinamide (inhibitor); 2-(4-methoxyphenyl)-4,5-dihydro-1H-imidazole (inhibitor); N-(1-Methyl-1H-indol-2-ylmethyl)-N-phenylamine (inhibitor); N-phenyl-1H-pyrrole-2-carboxamide (inhibitor); 3-benzyl-N-(2-morpholinoethyl)quinoxalin-2-amine (inhibitor); N-Benzyl-(6-methoxy-2-naphthyl)-2-aminopropane (inhibitor); 3-aminoacetamido-4'-methylfuro[3,2-g]coumarin (inhibitor); 1-(3-benzylquinoxalin-2-yl)hydrazine (inhibitor); 3-methyl-2(1H)-thioxo-4(3H)-quinazolinone (inhibitor); N-(4-phenylbutyl)-1H-pyrrole-2-carboxamide (inhibitor); (S)-2-amino-1-(4-methylthiophenyl)-propane (inhibitor); 7-acetonyloxy-3-acetylamino-8-methoxycoumarin (inhibitor); (6-methylthio-2-naphthyl)isopropylamine (inhibitor); 4-Chloro-N-(2-morpholinoethyl)nicotinamide (inhibitor); N-2-phenylethyl-1H-pyrrole-2-carboxamide (inhibitor); 9-(3-aminopropoxy)-7H-furo[3,2-g]chromen-7-one (inhibitor); (6-Butoxy-2-naphthyl)-2-aminopropane (inhibitor); 2-phenyl-5H-indeno[1,2-d]pyrimidine (inhibitor); 1-(3-benzyl-6,7-dichloroquinoxalin-2-yl)hydrazine (inhibitor); 1-(4-ethoxyphenyl)propan-2-amine (inhibitor); N-((1H-indol-2-yl)methyl)-2-phenylethanamine (inhibitor); 3,4-Benzo-7-acetonyloxy-8-methylcoumarin (inhibitor); N-(3-phenylpropyl)-1H-pyrrole-2-carboxamide (inhibitor); 5,6-Dichloro-N-(3-morpholinopropyl)nicotinamide (inhibitor); N-(1H-Indol-2-ylmethyl)-N-methyl-N-phenylamine (inhibitor); 8-(3-Methylbenzyloxy)caffeine (inhibitor); 7-Acetonyloxy-3,4-cyclopentene-8-methylcoumarin (inhibitor)
Investigative: 2-oxo-N-m-tolyl-2H-chromene-3-carboxamide (inhibitor); 2-(2-cyclopentylidenehydrazinyl)-4-phenylthiazole (inhibitor); 4,8-Dimethyl-7-(2'-oxocyclohexyloxy)coumarin (inhibitor); N-(1H-Indol-2-ylmethyl)-N-phenylamine (inhibitor); 1-(4-(benzyloxy)phenyl)propan-2-amine (inhibitor); 2-Bromo-N-(2-morpholinoethyl)nicotinamide (inhibitor); 8-[(3-Trifluoromethyl)benzyloxy]caffeine (inhibitor); (6-Methoxy-2-naphthyl)-2-aminopropane (inhibitor); N2-{4-[(3-fluorobenzyl)oxy]benzyl}glycinamide (inhibitor); (7-Benzyloxy-2-oxo-2H-chromen-4-yl)acetonitrile (inhibitor); 7-Bromo-2,3,4,9-tetrahydro-1H-beta-carboline (inhibitor); (6-Benzyloxy-2-naphthyl)-2-aminopropane (inhibitor); N-methyl,N-(propargyl),N-(pyrrol-2-ylmethyl)amine (inhibitor); Trans-2-(4-chlorophenyl)-2-fluorocyclopropanamine (inhibitor); 2-oxo-N-phenyl-2H-chromene-3-carboxamide (inhibitor); N2-{4-[(4-chlorobenzyl)oxy]benzyl}glycinamide (inhibitor); (+/-)-2-Phenylthiomorpholin-5-one (inhibitor); 6-Bromo-4,9-dihydro-3H-beta-carboline (inhibitor); 8-(3-Fluorobenzyloxy)caffeine (inhibitor); PNU-22394 (inhibitor); 2-(naphthalen-2-yl)-4,5-dihydro-1H-imidazole (inhibitor); N-Benzyl-N-(1H-indol-2-ylmethyl)-N-methylamine (inhibitor); C-(1H-Indol-3-yl)-methylamine (inhibitor); 7-Methoxy-9H-beta-carboline (inhibitor); 6-Bromo-2,3,4,9-tetrahydro-1H-beta-carboline (inhibitor); N-(2-Methyl-1H-indol-5-yl)cyclohexanecarboxamide (inhibitor); (E)-5-(3-Chlorostyryl)isatin (inhibitor); N-(3-Phenylpropyl)-1H-indole-2-carboxamide (inhibitor); 8-(3-Bromobenzyloxy)caffeine (inhibitor); IPRONIAZIDE (inhibitor); 7-Acetonyloxy-3,4-cyclohexene-8-methylcoumarin (inhibitor); (+/-)-2-(4'-Propoxyphenyl)thiomorpholine (inhibitor); 5-Bromo-4,9-dihydro-3H-beta-carboline (inhibitor); N-(4-Phenylbutyl)-1H-indole-2-carboxamide (inhibitor); Trans-2-fluoro-2-(4-fluorophenyl)cyclopropanamine (inhibitor); 5-Hydroxymethyl-3-pyrrol-1-yl-oxazolidin-2-one (inhibitor); Phenyl 4-(4,5-dihydro-1H-imidazol-2-yl)benzoate (inhibitor); (S)-2-amino-1-(4-propylthiophenyl)-propane (inhibitor); (+/-)-2-(4'-Methoxyphenyl)thiomorpholine (inhibitor); 8-(3-Chlorobenzyloxy)caffeine (inhibitor); Trans-2-fluoro-2-phenylcyclopropylamin (inhibitor); 3,4-Dichloro-N-(2-methyl-1H-indol-5-yl)benzamide (inhibitor); (E)-5-Styrylisatin (inhibitor); 2-Furan-2-yl-4,5-dihydro-1H-imidazole (inhibitor); 4-methyl-7-(2-oxocyclopentyloxy)-2H-chromen-2-one (inhibitor); 2-(4,5-dihydro-1H-imidazol-2-yl)quinoline (inhibitor); HYDRAZINECARBOXAMIDE (inhibitor); N-(4-Ethylphenyl)-2-oxo-2H-chromene-3-carboxamide (inhibitor); NSC-656158 (inhibitor); 8-(3-Methoxybenzyloxy)caffeine (inhibitor); 6-Methoxy-4,9-dihydro-3H-beta-carboline (inhibitor); 7-(3-chlorobenzyloxy)-4-carboxaldehyde-coumarin (inhibitor); CGS-19281A (inhibitor); 9-Methyl-2,3,4,9-tetrahydro-1H-beta-carboline (inhibitor); (+/-)-2-(4'-Ethoxyphenyl)thiomorpholin-5-one (inhibitor); (+/-)-2-(4'-Benzyloxyphenyl)thiomorpholine (inhibitor); 3-Chloro-N-(2-methyl-1H-indol-5-yl)benzamide (inhibitor); 4-(2-oxo-2H-chromene-3-carboxamido)benzoic acid (inhibitor); Trans-2-fluoro-2-p-tolylcyclopropanamine (inhibitor); N-Methyl,N-phenyl-1H-indole-2-carboxamide (inhibitor)
Investigative: N-(propargyl),N-(pyrrol-2-ylmethyl)amine (inhibitor); 4,9-Dihydro-3H-beta-carboline (inhibitor); 2-oxo-N-p-tolyl-2H-chromene-3-carboxamide (inhibitor); (+/-)-2-Phenylthiomorpholine (inhibitor); (+/-)-2-(4'-Methoxyphenyl)thiomorpholin-5-one (inhibitor); (6-Propoxy-2-naphthyl)-2-aminopropane (inhibitor); (+/-)-2-(4'-Ethoxyphenyl)thiomorpholine (inhibitor); 8-Benzyloxycaffeine (inhibitor); N-Phenyl-1H-indole-2-carboxamide (inhibitor); (6-Ethoxy-2-naphthyl)-2-aminopropane (inhibitor); (R/R)BEFLOXATONE (inhibitor); (+/-)-2-(4'-Butoxyphenyl)thiomorpholin-5-one (inhibitor); 2,3,4,5-Tetrahydro-1H-pyrido[4,3-b]indole (inhibitor); N-methyl,N-(benzyl),N-(pyrrol-2-ylmethyl)amine (inhibitor); N-(2-phenylethyl),N-(pyrrol-2-ylmethyl)amine (inhibitor); 2-Phenoxymethyl-4,5-dihydro-1H-imidazole (inhibitor); 2-Chloro-N-(3-morpholinopropyl)nicotinamide (inhibitor); N-(benzyl),N-(pyrrol-2-ylmethyl)amine (inhibitor); 2-(5-phenyl-furan-2-yl)-4,5-dihydro-1H-imidazole (inhibitor); 3,4-Benzo-7-(beta-bromoallyloxy)-8-methylcoumarin (inhibitor); 2-(2-cycloheptylidenehydrazinyl)-4-phenylthiazole (inhibitor); 2-phenyl-9H-indeno[2,1-d]pyrimidine (inhibitor); 2-Chloro-N-(2-morpholinoethyl)nicotinamide (inhibitor); 6-amino-9-methoxy-7H-furo[3,2-g]chromen-7-one (inhibitor); 2-[7-(Benzyloxy)-2-oxo-2H-chromen-4-yl]acetamide (inhibitor); (R)-Indan-1-yl-methyl-prop-2-ynyl-amine (inhibitor); 4-(Aminomethyl)-7-(benzyloxy)-2H-chromen-2-one (inhibitor); (+/-)-2-(4'-Butoxyphenyl)thiomorpholine (inhibitor); N2-[4-(benzyloxy)benzyl]glycinamide (inhibitor); 3,4-Benzo-7-acetonyloxy-8-methoxycoumarin (inhibitor); N-Benzyl,N-methyl-1H-indole-2-carboxamide (inhibitor); TOLOXATONE (inhibitor); 7-Bromo-4,9-dihydro-3H-beta-carboline (inhibitor); (E)-5-(3-Fluorostyryl)isatin (inhibitor); Cis-2-phenylcyclopropylamine (inhibitor); N-(2-Phenylethyl)-1H-indole-2-carboxamide (inhibitor); (S)-2-amino-1-(4-butylthiophenyl)-propane (inhibitor); (+/-)-2-(4'-Propoxyphenyl)thiomorpholin-5-one (inhibitor); N-Benzyl-1H-indole-2-carboxamide (inhibitor); 2-Phenethyl-4,5-dihydro-1H-imidazole (inhibitor); 5-Methoxy-2,3,4,9-tetrahydro-1H-beta-carboline (inhibitor); 8-Bromo-2,3,4,9-tetrahydro-1H-beta-carboline (inhibitor); 8-Bromo-4,9-dihydro-3H-beta-carboline (inhibitor); 6-Methoxy-2,3,4,9-tetrahydro-1H-beta-carboline (inhibitor); 5-Bromo-2,3,4,9-tetrahydro-1H-beta-carboline (inhibitor); 8-Methoxy-2,3,4,9-tetrahydro-1H-beta-carboline (inhibitor); 5-Methoxy-4,9-dihydro-3H-beta-carboline (inhibitor); 8-Methoxy-4,9-dihydro-3H-beta-carboline (inhibitor); 2-Amino-1-(4-methylthiophenyl)propane (inhibitor); TRACIZOLINE (inhibitor); 2-BFi (inhibitor); TRYPTOLINE (inhibitor); 7-Methoxy-2,3,4,9-tetrahydro-1H-beta-carboline (inhibitor); 1,2,3,4-Tetrahydro-pyrazino[1,2-a]indole (inhibitor); MMDA (antagonist); Beta-methoxyamphetamine (inhibitor); Flavin-Adenine Dinucleotide (inhibitor)

Function: MAOA preferentially oxidizes biogenic amines such as 5-hydroxytryptamine (5-HT), norepinephrine and epinephrine. Catalyzes the oxidative deamination of biogenic and xenobiotic amines and has important functions in the metabolism of neuroactive and vasoactive amines in the central nervous system and peripheral tissues.
EC number: EC 1.4.3.4
Class: CH-NH(2) donor oxidoreductase
Synonyms: Monoamine oxidase A; Amine oxidase [flavin-containing] A
Gene: MAOA
Target: Monoamine oxidase type A (MAO-A)
